# autosomal recessive dyskeratosis congenita 1

Organism: Xenopus tropicalis
Source: Alliance of Genome Resources disease annotations
Evidence codes: IEA electronic annotation

A dyskeratosis congenita that has material basis in an autosomal recessive mutation of the NOLA3 gene on chromosome 15q14.

Associated genes (1):
- nop10 (NOP10 ribonucleoprotein): implicated via orthology, IEA based on NOP10 (Hsa)

Identifier: DOID:0070015
Synonyms: DKCB1
Parent terms: is a Autosomal Recessive Dyskeratosis Congenita
